Structure: tail precursor cell
Species: Caenorhabditis elegans
Database: Alliance of Genome Resources curated wild-type expression
Description: Tail lateral ectoblasts that give rise to neurons, hypodermis and glial lineages. While initially identical, after the L2 lethargus the T cell lineages become markedly different between males and hermaphrodites helping to provide the sexually dimorphic tail structures found in males.
Identifier: WBbt:0008409
Parent terms: is a blast cell
Child terms with annotated genes: TR (16); TL (17)

Genes expressed here (8):
- let-526 (ARID domain-containing protein): (Nematoda Life Stage, in situ reporter) PMID:22119053
- ceh-20 (Homeobox protein ceh-20): (Nematoda Life Stage, in situ reporter) PMID:16824957
- alr-1 (Homeobox ARX homolog alr-1): (Nematoda Life Stage, in situ reporter) PMID:16055504
- nhr-25 (Nuclear hormone receptor family member nhr-25): (Nematoda Life Stage, in situ reporter) PMID:19654209
- psa-3 (Transcriptional coregulator psa-3): (Nematoda Life Stage, in situ reporter) PMID:22119053
- egl-43 (Zinc finger protein egl-43): (Nematoda Life Stage, immunohistochemistry) PMID:10049362
- pbrm-1 (Bromo domain-containing protein;HMG box domain-containing protein): (Nematoda Life Stage, in situ reporter) PMID:22119053
- tlp-1 (Zinc finger protein tlp-1): (Nematoda Life Stage, in situ reporter) PMID:22119053

Further genes annotated to more specific terms (14):
cdh-3, ceh-16, cye-1, dpy-22, egl-18, let-19, lin-14, lin-17, nhr-168, pak-1, pax-3, peb-1, pop-1, tcl-2
